DLX3
Homo sapiens, miEAA, miRTarBase mature

microRNAs (6):
hsa-miR-6845-3p, hsa-miR-1305, hsa-miR-4307, hsa-miR-33a-3p, hsa-miR-6800-3p, hsa-miR-335-3p
